Disease: liver disease
Species: Homo sapiens
Database: Alliance of Genome Resources disease annotations
Description: Pathological processes of the LIVER.
Identifier: DOID:409
Synonyms: disorder of liver; hepatic disorder; liver diseases; Liver Dysfunction; Liver Dysfunctions
Parent terms: is a endocrine system disease; is a hepatobiliary disease
Child terms with annotated genes: glycogen storage disease IX (4); tyrosinemia type II (1); polycystic liver disease (9); renal-hepatic-pancreatic dysplasia (2); immunodeficiency 90 (1); liver glycogen storage disease (1); alcohol-associated liver disease (134); craniofaciocardiohepatic syndrome (1); mitochondrial DNA depletion syndrome 6 (3); immunoglobulin light chain amyloidosis (3); COACH syndrome (3); hepatorenal syndrome (2); alveolar echinococcosis (4); alpha 1-antitrypsin deficiency (16); clonorchiasis (3); opisthorchiasis (2); cystic echinococcosis (5); intrahepatic cholestasis (111); hepatitis (213); hepatic vascular disease (61); glycogen storage disease VI (1); liver cirrhosis (338); Wilson disease (8); hepatopulmonary syndrome (9); Parasitic Liver Diseases (7); Hepatic Insufficiency (27); Hepatic Porphyrias (15); Liver Neoplasms (537); Liver Injury (3); Zellweger syndrome (19); visceral leishmaniasis (15); steatotic liver disease (250); toxocariasis (1)
Further genes annotated only to more specific terms: 928
Evidence codes: IAGP association of genotype and phenotype; IDA direct assay; IEA electronic annotation; IEP expression pattern; IMP mutant phenotype

Associated genes (226):
- SSU72: implicated via orthology, IEA based on Ssu72 (Mmu)
- ABCB11: implicated, IAGP PMID:27293027
- LTC4S: marker via orthology, IEA based on Ltc4s (Rno)
- BID: implicated via orthology, IEA based on Bid (Rno)
- AK4P3: marker via orthology, IEA based on Ak4 (Rno)
- NAT2: implicated, IAGP PMID:18023090
- SERPINC1: implicated, IDA PMID:8589354 | marker via orthology, IEA based on Serpinc1 (Rno)
- TRADD: marker via orthology, IEA based on Tradd (Rno)
- ADIPOR2: marker via orthology, IEA based on Adipor2 (Rno)
- CXCL3: implicated via orthology, IEA based on Cxcl1 (Rno)
- EPHB4 (EPH receptor B4): marker, IEP PMID:23870033
- BAD: implicated via orthology, IEA based on Bad (Rno)
- MT-ND6: marker via orthology, IEA based on Mt-nd6 (Rno)
- H2AX: implicated via orthology, IEA based on H2ax (Rno)
- AK4: marker via orthology, IEA based on Ak4 (Rno)
- IL6: marker via orthology, IEA based on Il6 (Rno)
- ABCB1: implicated, IAGP PMID:27296832
- VEGFA (vascular endothelial growth factor A): implicated via orthology, IEA based on Vegfa (Rno) | implicated, IDA PMID:17784864
- CXCL1: implicated via orthology, IEA based on Cxcl1 (Rno)
- PROC: implicated, IDA PMID:18507760 | marker, IEP PMID:12605111
- PTGS2: marker via orthology, IEA based on Ptgs2 (Rno)
- FGF21: marker via orthology, IEA based on Fgf21 (Rno)
- CYP2D6 (cytochrome P450 family 2 subfamily D member 6 (gene/pseudogene)): implicated, IAGP PMID:27490558
- HFE (homeostatic iron regulator): implicated, IAGP PMID:30651232
- GCK: implicated via orthology, IEA based on Gck (Rno)
- IL32: marker, IEP PMID:24579465
- IREB2: marker via orthology, IEA based on Ireb2 (Rno)
- ATP7B: implicated via orthology, IEA based on Atp7b (Rno)
- SCO2: implicated via orthology, IEA based on SCO1 (Sce)
- HMGCS2: marker via orthology, IEA based on Hmgcs2 (Rno)
- AHR: marker via orthology, IEA based on Ahr (Rno)
- FN1: implicated via orthology, IEA based on Fn1 (Rno)
- SELPLG: implicated via orthology, IEA based on Selplg (Rno)
- ABCC2: marker, IEP PMID:25196354 | implicated, IAGP PMID:17241877
- CABP1: marker via orthology, IEA based on Cabp1 (Rno)
- ATP5F1B: marker via orthology, IEA based on Atp5f1b (Rno)
- MIR145: marker via orthology, IEA based on Mir145 (Rno)
- NPM1: marker via orthology, IEA based on Npm1 (Rno)
- AVP: implicated, IAGP PMID:28462386
- LPL: marker via orthology, IEA based on Lpl (Rno)
- SCARB1 (scavenger receptor class B member 1): marker via orthology, IEA based on Scarb1 (Rno)
- MUC4: marker via orthology, IEA based on Muc4 (Rno)
- HMBS: marker via orthology, IEA based on Hmbs (Rno)
- FECH: marker via orthology, IEA based on Fech (Rno)
- MIR106B: implicated via orthology, IEA based on Mir106b (Rno) | implicated, IDA PMID:29554950 | marker, IEP PMID:29554950
- RPS6 (ribosomal protein S6): marker via orthology, IEA based on Rps6 (Rno)
- HSPA8 (heat shock protein family A (Hsp70) member 8): marker via orthology, IEA based on Hspa8 (Rno)
- GGT2P: marker via orthology, IEA based on Ggt1 (Rno)
- GSR: marker via orthology, IEA based on Gsr (Rno)
- C3: marker via orthology, IEA based on C3 (Rno)
- XDH: marker via orthology, IEA based on Xdh (Rno)
- HMOX1: marker via orthology, IEA based on Hmox1 (Rno)
- CFTR: implicated, IMP PMID:29415998
- FAS: marker via orthology, IEA based on Fas (Rno)
- SOD3: implicated, IMP PMID:11779401
- IKBKG: implicated via orthology, IEA based on Ikbkg (Rno)
- GFER (growth factor, augmenter of liver regeneration): implicated via orthology, IEA based on Gfer (Rno) | implicated, IDA PMID:22033404
- SERPINA1: marker via orthology, IEA based on Serpina1 (Rno) | implicated, IAGP PMID:19738092; IAGP PMID:19961268; IAGP PMID:20170533
- NQO1: implicated via orthology, IEA based on Nqo1 (Rno)
- ENPP2: marker via orthology, IEA based on Enpp2 (Rno)
- SERPING1: implicated, IDA PMID:16367929
- IL1A: marker via orthology, IEA based on Il1a (Rno)
- HPR: marker via orthology, IEA based on Hp (Rno)
- HMGB1: marker via orthology, IEA based on Hmgb1 (Rno)
- TNFRSF1A: marker via orthology, IEA based on Tnfrsf1a (Rno)
- CPS1: marker via orthology, IEA based on Cps1 (Rno)
- GGT3P: marker via orthology, IEA based on Ggt1 (Rno)
- ELANE: implicated via orthology, IEA based on Elane (Rno)
- EPO (erythropoietin): implicated, IDA PMID:25769561
- COMT: marker via orthology, IEA based on Comt (Rno)
- MT-CO2: marker via orthology, IEA based on Mt-co2 (Rno)
- HNF1A: marker via orthology, IEA based on Hnf1a (Rno) | implicated via orthology, IEA based on Hnf1a (Rno) | implicated, IMP PMID:28394260 | marker, IEP PMID:26857093
- GGT1: marker via orthology, IEA based on Ggt1 (Rno)
- GCLM: marker via orthology, IEA based on Gclm (Rno)
- GSK3B: implicated via orthology, IEA based on Gsk3b (Rno)
- FASLG: marker via orthology, IEA based on Faslg (Rno)
- CXCL8 (C-X-C motif chemokine ligand 8): marker, IEP PMID:30314728
- TFPI: implicated, IDA PMID:10216139; IDA PMID:9921794
- HP: marker via orthology, IEA based on Hp (Rno)
- CCR5: implicated via orthology, IEA based on Ccr5 (Rno)
- HBB: implicated, IDA PMID:34350479
- GPT2: marker via orthology, IEA based on Gpt2 (Rno)
- ADA: marker via orthology, IEA based on Ada (Rno)
- ADIPOQ: implicated via orthology, IEA based on Adipoq (Rno)
- CAST: marker via orthology, IEA based on Cast (Rno)
- NUDT1 (nudix hydrolase 1): marker via orthology, IEA based on Nudt1 (Rno)
- ATP5F1A (ATP synthase F1 subunit alpha): marker via orthology, IEA based on Atp5f1a (Rno)
- DLL4: marker, IEP PMID:23870033
- ACTB: marker via orthology, IEA based on Actb (Rno)
- MBL2: implicated, IAGP PMID:19467940
- POLG: implicated, IAGP PMID:25065347 | implicated via orthology, IEA based on Polg (Rno)
- NR1H4 (nuclear receptor subfamily 1 group H member 4): marker via orthology, IEA based on Nr1h4 (Rno)
- EFNB2: marker, IEP PMID:23870033
- ATP5PF: marker via orthology, IEA based on Atp5pf (Rno)
- IL1B: implicated via orthology, IEA based on Il1b (Rno)
- IL1RN: implicated, IDA PMID:9000676 | implicated via orthology, IEA based on Il1rn (Rno)
- DPYD: marker via orthology, IEA based on Dpyd (Rno)
- BCL2: marker via orthology, IEA based on Bcl2 (Rno)
- HGF: implicated, IDA PMID:16246197
- CYP1A2: marker via orthology, IEA based on Cyp1a2 (Rno)
- CPOX: marker via orthology, IEA based on Cpox (Rno) | implicated, IAGP PMID:7849704
- SIRT1: marker via orthology, IEA based on Sirt1 (Rno)
- APOH: marker via orthology, IEA based on Apoh (Rno)
- GCLC: implicated via orthology, IEA based on Gclc (Rno)
- TNF: marker via orthology, IEA based on Tnf (Rno) | implicated, IAGP PMID:11389006
- MGST2: marker via orthology, IEA based on Mgst2 (Rno)
- RPS10: marker via orthology, IEA based on Rps10 (Rno)
- BAX: marker via orthology, IEA based on Bax (Rno)
- CPT1A: marker via orthology, IEA based on Cpt1a (Rno)
- THBD: implicated, IMP PMID:19487933
- ADM (adrenomedullin): marker via orthology, IEA based on Adm (Rno) | implicated, IDA PMID:19212187
- HSPB1: marker via orthology, IEA based on Hspb1 (Rno)
- PCNA: marker via orthology, IEA based on Pcna (Rno)
- GPX1: implicated via orthology, IEA based on Gpx1 (Rno)
- NFKB1: marker via orthology, IEA based on Nfkb1 (Rno) | implicated, IAGP PMID:31490979
- GSTM1: marker via orthology, IEA based on Gstm1 (Rno) | implicated, IAGP PMID:25501156; IAGP PMID:29523098
- MUC17: marker via orthology, IEA based on Muc17 (Rno)
- PRKCSH (PRKCSH beta subunit of glucosidase II): implicated, IAGP PMID:12529853
- FGA: marker via orthology, IEA based on Fga (Rno)
- SLC7A5: marker via orthology, IEA based on Slc7a5 (Rno)
- F2: marker, IEP PMID:7615203
- LCAT: marker via orthology, IEA based on Lcat (Rno)
- CD14: implicated via orthology, IEA based on Cd14 (Rno)
- ASS1: marker via orthology, IEA based on Ass1 (Rno)
- MDM2: marker via orthology, IEA based on Mdm2 (Rno)
- RELA: marker via orthology, IEA based on Rela (Rno)
- PDGFB: marker via orthology, IEA based on Pdgfb (Rno)
- ADRB2 (adrenoceptor beta 2): marker via orthology, IEA based on Adrb2 (Rno)
- FADD (Fas associated via death domain): marker via orthology, IEA based on Fadd (Rno)
- ALAD: marker via orthology, IEA based on Alad (Rno)
- LBP: marker via orthology, IEA based on Lbp (Rno) | implicated via orthology, IEA based on Lbp (Rno)
- CYP1A1: marker via orthology, IEA based on Cyp1a1 (Rno)
- MAPK8: marker via orthology, IEA based on Mapk8 (Rno)
- G6PD: marker via orthology, IEA based on G6pd (Rno)
- NR1I2: implicated, IAGP PMID:31490979
- AGER: marker via orthology, IEA based on Ager (Rno)
- TLR2: marker via orthology, IEA based on Tlr2 (Rno)
- G6PC1: marker, IEP PMID:24583248
- GPT: marker via orthology, IEA based on Gpt (Rno)
- PPOX (protoporphyrinogen oxidase): implicated, IAGP PMID:10486317; IAGP PMID:8852667; IAGP PMID:9254745
- KRT8: implicated, IMP PMID:16818723
- RPS9: marker via orthology, IEA based on Rps9 (Rno)
- KDSR: implicated via orthology, IEA based on kdsr (Dre)
- STAT3: implicated via orthology, IEA based on Stat3 (Rno)
- FBN1: marker via orthology, IEA based on Fbn1 (Rno)
- MYD88: marker via orthology, IEA based on Myd88 (Rno)
- MIR21: marker via orthology, IEA based on Mir21 (Rno)
- ACE (angiotensin I converting enzyme): marker via orthology, IEA based on Ace (Rno)
- MUC1: marker via orthology, IEA based on Muc1 (Rno)
- MDH1: marker via orthology, IEA based on Mdh1 (Rno)
- F3: implicated via orthology, IEA based on F3 (Rno)
- TLR9: marker, IEP PMID:26457748
- EPOR: marker via orthology, IEA based on Epor (Rno)
- MX1: implicated, IAGP PMID:28139728
- GLUL (glutamate-ammonia ligase): marker, IEP PMID:31335486; IEP PMID:23362937
- ENDOG: marker via orthology, IEA based on Endog (Rno)
- ARG1 (arginase 1): marker via orthology, IEA based on Arg1 (Rno)
- MFN2: marker via orthology, IEA based on Mfn2 (Rno)
- SERPINE1 (serpin family E member 1): marker via orthology, IEA based on Serpine1 (Rno) | implicated, IAGP PMID:23183238
- CPB2: marker via orthology, IEA based on Cpb2 (Rno)
- SLC10A1: marker via orthology, IEA based on Slc10a1 (Rno)
- JAK2 (Janus kinase 2): implicated via orthology, IEA based on Jak2 (Rno)
- HAMP: marker via orthology, IEA based on Hamp (Rno)
- HLA-DQB1: implicated, IAGP PMID:26959717; IAGP PMID:25250564
- BCL2L1: marker via orthology, IEA based on Bcl2l1 (Rno)
- ACTA2: marker via orthology, IEA based on Acta2 (Rno)
- CXCL2: implicated via orthology, IEA based on Cxcl1 (Rno)
- MMP15 (matrix metallopeptidase 15): marker via orthology, IEA based on Mmp15 (Rno)
- CASP12: marker via orthology, IEA based on Casp12 (Rno)
- HLA-DPB1: marker, IEP PMID:28332201
- ITGAM: implicated via orthology, IEA based on Itgam (Rno) | marker via orthology, IEA based on Itgam (Rno)
- CYP2E1: marker via orthology, IEA based on Cyp2e1 (Rno) | implicated, IAGP PMID:20392357; IAGP PMID:27490558; IMP PMID:29404441
- SOD2: implicated, IAGP PMID:20578157; IAGP PMID:27019981 | implicated via orthology, IEA based on Sod2 (Rno)
- CFH (complement factor H): marker via orthology, IEA based on Cfh (Rno) | implicated, IDA PMID:19212187
- HLA-DQA1: implicated, IAGP PMID:12359646; IAGP PMID:20639878
- ABCG2: marker via orthology, IEA based on Abcg2 (Rno)
- MTHFR: implicated, IAGP PMID:30545275
- NOTCH1: marker, IEP PMID:23870033
- TLR4: marker via orthology, IEA based on Tlr4 (Rno)
- IL10: implicated via orthology, IEA based on Il10 (Rno)
- CCL2 (C-C motif chemokine ligand 2): marker via orthology, IEA based on Ccl2 (Rno)
- UROD: marker via orthology, IEA based on Urod (Rno)
- LIPC: marker via orthology, IEA based on Lipc (Rno)
- FAH: implicated via orthology, IEA based on Fah (Rno)
- SCO1: implicated via orthology, IEA based on SCO1 (Sce)
- MIR34A: marker via orthology, IEA based on Mir34a (Rno)
- ASL: marker via orthology, IEA based on Asl (Rno)
- CD40: implicated via orthology, IEA based on Cd40 (Rno)
- KRT18 (keratin 18): marker, IEP PMID:17306787 | implicated, IMP PMID:24463813
- GSTA4: marker via orthology, IEA based on Gsta4 (Rno)
- CAT: marker via orthology, IEA based on Cat (Rno)
- MYC (MYC proto-oncogene, bHLH transcription factor): marker via orthology, IEA based on Myc (Rno)
- TRMU: implicated via orthology, IEA based on Trmu (Mmu)
- CASP8: marker via orthology, IEA based on Casp8 (Rno)
- NOS3: marker via orthology, IEA based on Nos3 (Rno)
- NFKBIA: marker via orthology, IEA based on Nfkbia (Rno)
- FGG: marker via orthology, IEA based on Fgg (Rno)
- SLPI: marker via orthology, IEA based on Slpi (Rno)
- VWF: marker via orthology, IEA based on Vwf (Rno)
- CASP3: marker via orthology, IEA based on Casp3 (Rno)
- CD163: marker, IEP PMID:24597777; IEP PMID:26339412
- UCP2: marker via orthology, IEA based on Ucp2 (Rno)
- PRKAA1: marker via orthology, IEA based on Prkaa1 (Rno)
- CASP9: marker via orthology, IEA based on Casp9 (Rno)
- OTC: marker via orthology, IEA based on Otc (Rno)
- PYGL (glycogen phosphorylase L): implicated via orthology, IEA based on Pygl (Rno) | implicated, IAGP PMID:17705025; IAGP PMID:21646031 | marker, IEP PMID:25336395
- ICAM1: marker via orthology, IEA based on Icam1 (Rno)
- TERT: implicated, IDA PMID:19545665
- TEK: marker, IEP PMID:23870033
- NOS2: marker via orthology, IEA based on Nos2 (Rno)
- DNAJA2: marker via orthology, IEA based on Dnaja2 (Rno)
- IL18BP (interleukin 18 binding protein): marker via orthology, IEA based on Il18bp (Rno)
- ALDH2: implicated, IAGP PMID:16408483 | marker via orthology, IEA based on Aldh2 (Rno)
- GSTP1: marker via orthology, IEA based on Gstp1 (Rno) | implicated, IAGP PMID:12297838
- IL18: marker via orthology, IEA based on Il18 (Rno)
- CSF3: implicated, IDA PMID:8864679
- MGST3 (microsomal glutathione S-transferase 3): marker via orthology, IEA based on Mgst3 (Rno)
- SOD1: implicated, IMP PMID:11779401; IMP PMID:16555330
- NFE2L2: marker via orthology, IEA based on Nfe2l2 (Rno)
- CDKN1C: marker via orthology, IEA based on Cdkn1c (Rno)
- UGT1A1: implicated, IAGP PMID:28900877
- GSTT1: implicated, IDA PMID:21968078
- MIR122: marker, IEP PMID:24086271
- ENG: marker via orthology, IEA based on Eng (Rno)
- CS: implicated via orthology, IEA based on Cs (Rno)
- MMP9: marker via orthology, IEA based on Mmp9 (Rno)

Associated genes: implicated, IAGP (5):
FOCAD SPIN4 CCDC47 PCK1 MARS1

Shown not to apply (3):
- CYP2E1 : not implicated, IAGP PMID:17950035
- GSTM1 : not implicated, IAGP PMID:24465778; IAGP PMID:24903797
- POLG : not implicated, IAGP PMID:30255931
